# abnormal epaxial muscle morphology

Organism: Mus musculus
Source: Mouse Genome Informatics, Mammalian Phenotype annotations of single-gene genotypes

any structural anomaly of the muscles derived from the medial myotome; includes the intrinsic back muscles

Genes whose perturbation gives this phenotype (1):
- Six1 (sine oculis-related homeobox 1): Six1<tm1Mair>/Six1<tm1Mair> PMID:12834866

Identifier: MP:0004248
Parent terms: is a abnormal skeletal muscle morphology
